Organism: Homo sapiens
Source: Rat Genome Database Pathway Ontology annotations
Evidence codes: EXP inferred from experiment

Genes annotated directly: EXP from SMPDB (18):
- ADH1A (alcohol dehydrogenase 1A (class I), alpha polypeptide)
- ALDH3A1 (aldehyde dehydrogenase 3 family member A1)
- AOC1 (amine oxidase copper containing 1)
- COMT (catechol-O-methyltransferase)
- DBH (dopamine beta-hydroxylase)
- DCT (dopachrome tautomerase)
- DDC (dopa decarboxylase)
- FAH (fumarylacetoacetate hydrolase)
- GOT1 (glutamic-oxaloacetic transaminase 1)
- GSTZ1 (glutathione S-transferase zeta 1)
- HAAO (3-hydroxyanthranilate 3,4-dioxygenase)
- HGD (homogentisate 1,2-dioxygenase)
- HPD (4-hydroxyphenylpyruvate dioxygenase)
- MAOA (monoamine oxidase A)
- MIF (macrophage migration inhibitory factor)
- PNMT (phenylethanolamine N-methyltransferase)
- TAT (tyrosine aminotransferase)
- TYR (tyrosinase)

Pathway: hawkinsinuria pathway
An autosomal dominant condition resulting from alterations in amino acid metabolism due to defects in the 4-hydroxyphenylpyruvate dioxygenase (HPD) gene.
Identifier: PW:0002380
Synonyms: hawkinsinuria disease pathway
Parent terms: is a inborn error of amino acid metabolism pathway
